Structure: ABplapaa
Species: Caenorhabditis elegans
Database: Alliance of Genome Resources curated wild-type expression
Description: embryonic cell
Identifier: WBbt:0006730
Parent terms: is a embryonic cell

Genes expressed here (5):
- hlh-2 (Helix-loop-helix protein hlh-2): (Nematoda Life Stage, immunohistochemistry) PMID:9187144
- elt-6 (Transcription factor elt-6): (Nematoda Life Stage, in situ reporter) PMID:11532911
- cnd-1 (Neurogenic differentiation factor 1): (Nematoda Life Stage, in situ reporter) PMID:18587405
- ten-1 (EGF-like domain-containing protein;Teneurin-1;Tox-GHH domain-containing protein): (Nematoda Life Stage, in situ reporter) PMID:15936327
- egl-18 (Putative transcription factor egl-18): (Nematoda Life Stage, in situ reporter) PMID:11532911
